# protein O-acetylglucosaminyltransferase activity

Organism: Homo sapiens
Source: Gene Ontology annotations
Aspect: molecular function
Evidence codes: EXP inferred from experiment; IBA biological aspect of ancestor; IDA direct assay; IEA electronic annotation; IMP mutant phenotype; ISS sequence or structural similarity; TAS traceable author statement

Catalysis of the reaction: UDP-N-acetyl-D-glucosamine + [protein]-L-serine = UDP + [protein]-3-O-(N-acetyl-D-glucosaminyl)-L-serine, or UDP-N-acetyl-D-glucosamine + [protein]-L-threonine = UDP + [protein]-3-O-(N-acetyl-D-glucosaminyl)-L-threonine.

Genes annotated directly (3):
- EOGT (EGF domain specific O-linked N-acetylglucosamine transferase): enables, IEA; ISS; IBA
- POMGNT2 (protein O-linked mannose N-acetylglucosaminyltransferase 2 (beta 1,4-)): enables, IDA PMID:23929950; IMP PMID:27066570; TAS; IBA
- OGT (O-linked N-acetylglucosamine (GlcNAc) transferase): enables, EXP PMID:15361863; EXP PMID:21240259; IDA PMID:21285374; EXP PMID:23103939; 22 more

Identifier: GO:0097363
Synonyms: O-GlcNAc transferase; O-linked N-acetylglucosaminyltransferase; OGTase; protein O-GlcNAc transferase activity; UDP-N-acetyl-D-glucosamine:protein-O-beta-N-acetyl-D-glucosaminyl transferase
Parent terms: is a acetylglucosaminyltransferase activity; is a catalytic activity, acting on a protein
